Organism: Homo sapiens
Source: Harmonizome dataset HMDB Metabolites of Enzymes
Set type: metabolite
Association: protein-metabolite associations by manual literature curation
Measurement: association by literature curation

Genes (34):
APOA1, APOA4, APOA5, APOB, APOC3, APOE, CD36, CEL, CES1, CETP, CPT1A, CPT1B, CPT2, DGAT1, DGAT2, LIPA, LIPC, LIPE, LIPF, LIPG, LPL, MGLL, MOGAT1, MOGAT2, MOGAT3,
MTTP, P4HB, PLB1, PNLIP, PNLIPRP1, PNLIPRP2, PNPLA3, PNPLA4, SLC27A1

Gene set: TG(24:1(15Z)/22:5(7Z,10Z,13Z,16Z,19Z)/22:5(7Z,10Z,13Z,16Z,19Z))
Link: http://www.hmdb.ca/metabolites/HMDB52362
